Phenotype: axonal growth cone
Species: Drosophila melanogaster
Database: FlyBase phenotype annotations (phenotypic class, or the anatomical structure affected)

Genes whose perturbation gives this phenotype (2):
- Efa6 (Exchange factor for Arf 6): Efa6<KO1> (embryonic stage) PMID:31718774; Efa6<GX6w-> (embryonic stage) PMID:31718774
- DAAM (Dishevelled Associated Activator of Morphogenesis): DAAM<Ex4> (embryonic stage) PMID:35563792
